Organism: Homo sapiens
Source: miEAA, miRTarBase mature

microRNAs (8):
- hsa-let-7b-5p
- hsa-miR-1226-3p
- hsa-miR-18a-5p
- hsa-miR-19b-3p
- hsa-miR-20a-5p
- hsa-miR-615-3p
- hsa-miR-92a-3p
- hsa-miR-93-5p

microRNA set: XYLT2
